# abnormal protein localization to septum

Organism: Schizosaccharomyces pombe
Source: PomBase single-locus phenotype annotations

A cell phenotype observed in the vegetative growth phase of the life cycle in which the localization of a protein to the cell septum is abnormal.

Genes whose perturbation gives this phenotype (1):
- mid1 (anillin-related medial ring protein Mid1): mid1-delta1-507 (partial_amino_acid_deletion, Overexpression, microscopy) PMID:15572668

Further genes annotated to more specific terms (15):
- bgs1 (primary septum and spore wall linear 1,3-beta-glucan synthase catalytic subunit Bgs1)
- btn1 (battenin CLN3 family protein)
- cdc16 (two-component GAP Cdc16)
- cdc8 (tropomyosin)
- chr4 (SEL1/TPR repeat protein1, 3-beta-glucan synthase regulatory factor Chf3/Chr4)
- css1 (inositol phosphosphingolipid phospholipase C Css1)
- efc25 (Ras guanine nucleotide exchange factor efc25)
- efr3 (protein efr3)
- emp46 (lectin family glycoprotein receptor)
- gef1 (RhoGEF for Cdc42 (Gef1))
- gef3 (RhoGEF for Cdc42/Rho3/Rho4 (Gef3))
- meu17 (glucan-alpha-1,4-glucosidase)
- ras1 (GTPase Ras1)
- rsp1 (random septum position protein, DNAJ domain protein Rsp1)
- sbg1 (actinomyosin ring linker protein Sbg1)

Identifier: FYPO:0002718
Synonyms: abnormal protein localisation to septum; abnormal protein localization to cell septum; abnormal protein localization to division septum; abnormal protein localization to septum during vegetative growth
Parent terms: is a abnormal protein localization during vegetative growth
Child terms with annotated genes: decreased protein localization to septum (7); increased protein localization to septum (4); abolished protein localization to septum (7)
